Organism: Mus musculus
Source: Alliance of Genome Resources curated wild-type expression
Aspect: anatomical structure

Genes expressed here (1):
- Cdkn1c (cyclin dependent kinase inhibitor 1C): (TS28, RNA in situ) PMID:7729684

Structure: stomach muscularis mucosa
Identifier: EMAPA:35818
Parent terms: part of stomach mucosa
